Organism: Drosophila melanogaster
Source: Alliance of Genome Resources disease annotations
Evidence codes: IEA electronic annotation

Associated genes (1):
- toy (twin of eyeless): implicated via orthology, IEA based on Pax6 (Mmu)

Disease: WAGR syndrome
A chromosomal deletion syndrome that is a nephroblastoma that results in a rare genetic syndrome in which affected children are predisposed to develop Wilms tumor, Aniridia (absence of the colored part of the eye, the iris), genitourinary anomalies, and mental retardation. The condition results from a deletion on chromosome 11 resulting in the loss of several genes. As such, it is one of the best studied examples of a condition caused by loss of neighbouring (contiguous) genes.
Identifier: DOID:14515
Synonyms: 11p partial monosomy syndrome; Chromosome 11p13 Deletion Syndrome; WAGR; WAGR Complex; WAGR complices; WAGR Contiguous Gene Syndrome
Parent terms: is a intellectual disability; is a aniridia; is a nephroblastoma; is a 46, XY Disorders of Sex Development; is a Chromosome 11p Deletion Syndrome; is a Hereditary Neoplastic Syndromes
